# KHDRBS2 (KH RNA binding domain containing, signal transduction associated 2)

Organism: Homo sapiens
Source: RegNetwork

Targets (7):
EWSR1, GRB2, HNRNPK, KHDRBS3, PRMT1, RBMX, YTHDC1
